# UAGGACU

Organism: Homo sapiens
Source: miEAA, miRBase Seed family mature

microRNAs (1):
- hsa-miR-3117-3p
